Set: regulation of catabolic process
Species: Homo sapiens
Database: Harmonizome dataset GO Biological Process Annotations 2023
Description: Any process that modulates the frequency, rate, or extent of the chemical reactions and pathways resulting in the breakdown of substances. (Gene Ontology, GO_0009894)
Link: http://amigo.geneontology.org/amigo/term/GO_0009894
Set type: biological process
Association: gene-biological process associations from curated gene annotations
Measurement: association by literature curation

Genes (23):
CEL, CENATAC, CHEK2, CHMP6, FAF1, FURIN, HGS, ITGB1, LATS1, MDM2, NUB1, ODC1, PTK2B, RARRES2, SACK1D, SCARB2, SIRT6, SNF8, TMEM9, UBE3A, WDR91, ZDHHC2, ZDHHC7
